# GO2000810 regulation of tight junction assembly

Organism: Homo sapiens
Source: miEAA, miRWalk GO mature

microRNAs (22):
hsa-miR-182-5p, hsa-miR-181a-5p, hsa-miR-138-5p, hsa-miR-365a-3p, hsa-miR-1-3p, hsa-miR-34a-5p, hsa-miR-335-5p, hsa-miR-26b-5p, hsa-miR-124-3p, hsa-miR-153-3p, hsa-miR-22-3p, hsa-miR-203a-3p, hsa-miR-196b-5p, hsa-miR-744-5p, hsa-miR-222-3p, hsa-miR-186-5p, hsa-miR-331-3p, hsa-miR-204-5p, hsa-miR-148b-3p, hsa-miR-9-5p, hsa-miR-630, hsa-miR-545-3p
